Parathyroid Adenoma
Homo sapiens, Harmonizome dataset DisGeNET Gene-Disease Associations

Link: https://www.disgenet.org/browser/0/1/0/C1840403
Set type: disease
Association: gene-disease associations curated from genetic association studies
Measurement: genetic association by data aggregation from genome-wide association and other genetic association studies

Genes (115):
- ABCB1 (ATP binding cassette subfamily B member 1)
- ABCC1 (ATP binding cassette subfamily C member 1 (ABCC1 blood group))
- ACTB (actin beta)
- AIP (AHR interacting HSP90 co-chaperone)
- AKR1C3 (aldo-keto reductase family 1 member C3)
- ALB (albumin)
- ARHGAP24 (Rho GTPase activating protein 24)
- ARR3 (arrestin 3)
- ATRAID (all-trans retinoic acid induced differentiation factor)
- ATRX (ATRX chromatin remodeler)
- BCAR1 (BCAR1 scaffold protein, Cas family member)
- CASR (calcium sensing receptor)
- CAV1 (caveolin 1)
- CCND1 (cyclin D1)
- CDC73 (cell division cycle 73)
- CDK4 (cyclin dependent kinase 4)
- CDKN1A (cyclin dependent kinase inhibitor 1A)
- CDKN1B (cyclin dependent kinase inhibitor 1B)
- CDKN2A (cyclin dependent kinase inhibitor 2A)
- CDKN2B (cyclin dependent kinase inhibitor 2B)
- CDKN2C (cyclin dependent kinase inhibitor 2C)
- CDKN2D (cyclin dependent kinase inhibitor 2D)
- CDKN3 (cyclin dependent kinase inhibitor 3)
- CFL1 (cofilin 1)
- CHEK2 (checkpoint kinase 2)
- CHGA (chromogranin A)
- CIB1 (calcium and integrin binding 1)
- CLCNKB (chloride voltage-gated channel Kb)
- CSE1L (chromosome segregation 1 like)
- CTNNB1 (catenin beta 1)
- CTNND1 (catenin delta 1)
- CXADR (CXADR cell adhesion molecule)
- CYP27B1 (cytochrome P450 family 27 subfamily B member 1)
- DCTN6 (dynactin subunit 6)
- E2F1 (E2F transcription factor 1)
- EDNRB (endothelin receptor type B)
- EEF1E1 (eukaryotic translation elongation factor 1 epsilon 1)
- EGFR (epidermal growth factor receptor)
- ENPEP (glutamyl aminopeptidase)
- EPHB2 (EPH receptor B2)
- ESR1 (estrogen receptor 1)
- EZH2 (enhancer of zeste 2 polycomb repressive complex 2 subunit)
- FGFR2 (fibroblast growth factor receptor 2)
- FLCN (folliculin)
- FLNA (filamin A)
- FZD1 (frizzled class receptor 1)
- FZD5 (frizzled class receptor 5)
- G6PD (glucose-6-phosphate dehydrogenase)
- GAPDH (glyceraldehyde-3-phosphate dehydrogenase)
- GCM2 (GCM transcription factor 2)
- HIC1 (HIC ZBTB transcriptional repressor 1)
- IDH1 (isocitrate dehydrogenase (NADP(+)) 1)
- IDH2 (isocitrate dehydrogenase (NADP(+)) 2)
- IFI27 (interferon alpha inducible protein 27)
- KDR (kinase insert domain receptor)
- KL (klotho)
- KLK6 (kallikrein related peptidase 6)
- LAMTOR1 (late endosomal/lysosomal adaptor, MAPK and MTOR activator 1)
- LEP (leptin)
- LGALS3 (galectin 3)
- LRP2 (LDL receptor related protein 2)
- LRP5 (LDL receptor related protein 5)
- MAFK (MAF bZIP transcription factor K)
- MAP2K1 (mitogen-activated protein kinase kinase 1)
- MAPK1 (mitogen-activated protein kinase 1)
- MARCKSL1 (MARCKS like 1)
- MEN1 (menin 1)
- MIB1 (MIB E3 ubiquitin protein ligase 1)
- MKI67 (marker of proliferation Ki-67)
- MRPL28 (mitochondrial ribosomal protein L28)
- MYC (MYC proto-oncogene, bHLH transcription factor)
- NF1 (neurofibromin 1)
- NR1I3 (nuclear receptor subfamily 1 group I member 3)
- NXT1 (nuclear transport factor 2 like export factor 1)
- PCNA (proliferating cell nuclear antigen)
- POT1 (protection of telomeres 1)
- POTEF (POTE ankyrin domain family member F)
- PRKAR1A (protein kinase cAMP-dependent type I regulatory subunit alpha)
- PRLR (prolactin receptor)
- PRUNE2 (prune homolog 2 with BCH domain)
- PSMD9 (proteasome 26S subunit, non-ATPase 9)
- PTH (parathyroid hormone)
- PTHLH (parathyroid hormone like hormone)
- QPCT (glutaminyl-peptide cyclotransferase)
- QTRT1 (queuine tRNA-ribosyltransferase catalytic subunit 1)
- RAD51 (RAD51 recombinase)
- RASSF1 (Ras association domain family member 1)
- RET (ret proto-oncogene)
- RGS5 (regulator of G protein signaling 5)
- SFRP1 (secreted frizzled related protein 1)
- SH3BP4 (SH3 domain binding protein 4)
- SLC12A3 (solute carrier family 12 member 3)
- SMAD3 (SMAD family member 3)
- SPG7 (SPG7 matrix AAA peptidase subunit, paraplegin)
- SST (somatostatin)
- SUB1 (SUB1 regulator of transcription)
- SYT1 (synaptotagmin 1)
- TBC1D9 (TBC1 domain family member 9)
- TICAM2 (TIR domain containing adaptor molecule 2)
- TMED7 (transmembrane p24 trafficking protein 7)
- TMED7-TICAM2 (TMED7-TICAM2 readthrough)
- TNFSF10 (TNF superfamily member 10)
- TP53 (tumor protein p53)
- TP73 (tumor protein p73)
- TPPP2 (tubulin polymerization promoting protein family member 2)
- TRIM13 (tripartite motif containing 13)
- TRPV6 (transient receptor potential cation channel subfamily V member 6)
- UBE2I (ubiquitin conjugating enzyme E2 I)
- USP14 (ubiquitin specific peptidase 14)
- VDR (vitamin D receptor)
- WLS (Wnt ligand secretion mediator)
- ZFP36 (ZFP36 zinc finger CCCH-type)
- ZFX (zinc finger protein X-linked)
- ZNF197 (zinc finger protein 197)
- ZNRD2 (zinc ribbon domain containing 2)
